kinetochore
Homo sapiens, miEAA, miRPathDB GO Cellular component mature

microRNAs (15):
- hsa-miR-885-5p
- hsa-miR-4491
- hsa-miR-6771-5p
- hsa-miR-149-5p
- hsa-miR-3613-3p
- hsa-miR-193b-3p
- hsa-miR-4657
- hsa-miR-215-5p
- hsa-miR-605-5p
- hsa-miR-548av-3p
- hsa-miR-192-5p
- hsa-miR-5683
- hsa-miR-92a-1-5p
- hsa-miR-3662
- hsa-miR-633
